# regulation of transcription from RNA polymerase II promoter in response to iron (GO:0034395)

Organism: Rattus norvegicus
Source: miEAA, GO Annotations indirect mature

microRNAs (5):
rno-let-7e-5p, rno-let-7a-5p, rno-miR-29b-1-5p, rno-let-7d-5p, rno-miR-494-3p
